Phenotype: abnormal osteocyte lacuna morphology
Species: Mus musculus
Database: Mouse Genome Informatics, Mammalian Phenotype annotations of single-gene genotypes
Description: any structural anomaly of the small cavity within the bone matrix that is occupied by an osteocyte cell body, and from which slender canaliculi radiate and penetrate the adjacent lamellae to anastomose with the canaliculi of neighboring lacunae, thus forming a system of cavities interconnected by minute canals
Identifier: MP:0030484
Synonyms: abnormal osteocyte lacunae morphology; abnormal osteocytic lacunae morphology
Parent terms: is a abnormal osteocyte lacunocanalicular system morphology

Genes whose perturbation gives this phenotype (6):
- Csf1 (colony stimulating factor 1 (macrophage)): Csf1<tm1.2Sabw>/Csf1<tm1.2Sabw> PMID:21958845
- Col1a1 (collagen, type I, alpha 1): Col1a1<tm1Jae>/Col1a1<tm1Jae> PMID:11032854
- Dspp (dentin sialophosphoprotein): Dspp<tm1Kul>/Dspp<tm1Kul> PMID:22934831
- Fndc5 (fibronectin type III domain containing 5): Fndc5<tm1.1Brsp>/Fndc5<tm1.1Brsp> PMID:30550785
- Phex (phosphate regulating endopeptidase homolog, X-linked): Phex<Hyp>/Y PMID:18172553; Phex<tm1.2Mkd>/Y PMID:18172553
- Dmp1 (dentin matrix protein 1): Dmp1<tm1Mis>/Dmp1<tm1Mis> PMID:18573980; Dmp1<tm1Mis>/Dmp1<tm1Mis> PMID:17033621
